Mycobacterium Infections, Atypical
Homo sapiens, Harmonizome dataset HuGE Navigator Gene-Phenotype Associations

Set type: phenotype
Association: gene-phenotype associations by automated GWAS curation
Measurement: genetic association by text-mining

Genes (14):
CYBA, CYBB, DUOX1, DUOX2, HBB, IFNGR1, IL12RB1, NCF1, NCF2, NCF4, SERPINA1, SLC11A1, TLR2, TLR9
